GO term: D-ribulose-phosphate 3-epimerase activity
Species: Rattus norvegicus
Database: Gene Ontology annotations
Description: Catalysis of the reaction: D-ribulose 5-phosphate = D-xylulose 5-phosphate.
Identifier: GO:0004750
Parent terms: is a racemase and epimerase activity, acting on carbohydrates and derivatives
Aspect: molecular function
Evidence codes: IBA biological aspect of ancestor; IDA direct assay; IEA electronic annotation; ISO sequence orthology

Genes annotated directly (1):
- Rpe (ribulose-5-phosphate-3-epimerase): enables, IDA PMID:2843500; IDA PMID:3079759; IEA; IBA; 1 more
